Relations of Homo sapiens MPPED2 in MSigDB transcription factor motif sets, through Pathway Commons

MPPED2 has its expression controlled by ALX1; BPTF; CEBPA; CEBPB; ELF1; ESR1; ESRRA; FOXA1; FOXJ2; HNF1A; KAT2B; LEF1; MEIS1; MYOD1; MYOG; PAX4; PITX2; POU1F1; POU2F1; POU6F1; REPIN1; RFX1; SOX5; SOX9; TCF3.
MPPED2 has its expression controlled by TFAP4; TRAF4; UBP1; VSX1.